Organism: Homo sapiens
Source: ChEA3 tissue library, all tissues
Content: genes co-expressed with the factor in samples of this tissue

Co-expressed genes (300):
ACAP2, LRRC7, KATNBL1, NUS1, NEMF, RPL13P4, ZNF547, CDC42BPA, ZNF345, CTD-2062A1.2, BAZ2B, ABI2, ENPP7P10, ERC1, CDRT4, RP11-317B17.4, RP11-54I5.1, PRPF18, ARHGAP5, ARRDC3, AC090958.1, NRG4, IP6K3, NIPSNAP2, EVI5,
SMAD5, RAB3GAP2, KCNN3, MCMBP, PIWIL4, ZNF106, MRPL40P1, TAS2R46, PIK3C2A, AFF4, CNOT8, SKIC3, RP4-809F18.1, CNTN4, TEX55, PHIP, DST, GFM2, TP53BP1, NBPF20, PUS7L, TUT4, BDP1, RRAGD, TPR,
YIPF6, ZNF717, TAS2R50, SRRM1, GOLGB1, CEP350, EYS, BLTP1, ST13, POLK, DNAJB14, GPR22, RP11-16E23.4, NECTIN3, PYGO1, KTN1, TGFBR1, RGPD6, CCT6A3P, SMARCA1, FNDC3A, HLTF, PHKA1P1, CIBAR1, FER,
KDM5A, SULF1, UBA6, GPC6, LDHA, SYNE2, GCC2, SNX13, TEAD1, CHD1, BMS1P1, TMEM263, ARL13B, ZNF827, KAT6B, NAV3, PIGP, FATE1, IGFL4, CAV3, HES1, IFT38, ZDHHC21, SPON1, ABCA5,
PAWR, HIBCH, SCG5, PCBD2, TAOK1, ALG9, TRAPPC8, FLRT3, RHOQP2, ZNF24, NHLRC2, ANKRD26, UBE2V1, RNMT, ENTPD3, CALR4P, NIPBL, RP3-336K20__B.2, SOCS4, SENP6, ANKRD17, GLI3, COL4A6, RHOBTB3, ANKAR,
CAPS2, ABCD3, ICE2, SATB2, ALG10B, MAGEB2, XRN1, PURA, SLC30A8, CHGB, ZNF644, TCEAL9, RANBP3L, RP11-643G16.4, ZKSCAN1, STK31, RP11-381O7.3, COL4A5, ASNSD1, MPDZ, KRR1, LMO1, MCOLN3, UGGT2, PPIG,
PARD3B, CEP290, UBA5, ANKRD36, LARP1P1, PIGK, DIABLO, TIA1, CPLANE1, ERCC6L2, SHPRH, ATRX, SLC4A10, TBC1D19, ZBTB10, RALGAPA1, FRA10AC1, EFCAB13, NBEAL1, TASOR, USP37, MPHOSPH9, ZDBF2, PDK1, WDR44,
DIXDC1, SPAG16, ADAM5, MKLN1, ARID2, HACD3, LGALS17A, CRIPAK, GOLGA4, TRIP11, CCDC186, OARD1, ALG6, TUSC3, RP11-123M21.2, CEP95, ADNP2, ZNF160, NT5DC1, SCGN, CITED1, CEP295, SLC5A3, CNOT2, TTC8,
SST, DCAF4L1, RASA1, VPS13A, OFD1, HELZ, RP11-619A10.1, CCDC87, RNF217, FOXJ2, C17orf75, ANKHD1, DARS1, RIF1, PKN2, UBR5, SMIM7, NR1D2, RMP64, TAFA1, PCNP, TMEM106B, NCKAP1, KLHL9, ATG4C,
OBSCN-AS1, LCLAT1, U2SURP, CEP97, KIF5B, CFAP36, MRPL42, SP7, RAB11FIP2, TM2D1, RNF214, NSRP1, PTK2, DLG1, STK33, POU3F2, RGPD1, STRN3, QSER1, CFAP97, NKAPL, MBL1P, CLOCK, RSRC1, SAR1B,
DPY19L4, PCDH7, MAP9, UTP14C, PHF6, PDS5B, RFX6, RP11-157K17.5, UFL1, APPL1, RYK, OXSR1, TMEM41B, PRDM5, MINDY4, LATS1, CASK, ZNF12, CLCC1, HACE1, MORC1, FAM114A1, LRRC37A5P, RP11-956A19.1, ARFGEF3,
TRMT11, ZNF532, PDCD6IPP1, NF1, LRP6, RPL15, ZFR, MBD5, PCM1, CDC40, ZCCHC9, DZIP3, LRRCC1, SGCE, PARD3, FRYL, PRDM6, ASCC3, CPD, CPE, NHP2P1, HSF2, MIER1, TMED7, MIB1

Transcription factor: BBX (BBX high mobility group box domain containing)
